# cell differentiation in spinal cord

Organism: Xenopus laevis
Source: Gene Ontology annotations
Aspect: biological process
Evidence codes: IEA electronic annotation

The process in which relatively unspecialized cells acquire specialized structural and/or functional features that characterize the cells of the spinal cord. Differentiation includes the processes involved in commitment of a cell to a specific fate.

Genes annotated directly (2):
- dbx1.L (developing brain homeobox 1 L homeolog): acts upstream of or within, IEA
- dbx1.S (developing brain homeobox 1 S homeolog): acts upstream of or within, IEA

Further genes annotated to more specific terms (10):
ascl1.L, dlx2.L, foxn4.S, lhx1.L, mnx1.L, mnx1.S, ventx2.2.L, ventx2.2.S, ventx2.L, ventx2.S

Identifier: GO:0021515
Parent terms: is a cell differentiation; part of spinal cord development
Child terms with annotated genes: ventral spinal cord interneuron differentiation (3); spinal cord motor neuron differentiation (6); spinal cord association neuron differentiation (1)
